POLR2A endothelial cell of umbilical vein hg19 (part 1 of 2)
Homo sapiens, Enrichr library ENCODE TF ChIP-seq 2015

Set type: target genes near binding peaks of a transcription factor in ChIP experiments
Resource: http://genome.ucsc.edu/ENCODE/downloads.html

Genes (4458):
AACS, AAGAB, AARS1, AARS2, AASDH, ABAT, ABCA11P, ABCB7, ABCC1, ABCC4, ABCC5, ABCD1, ABCD4, ABHD11, ABHD13, ABHD18, ABHD5, ABL1, ABL2, ABLIM1, ABRAXAS2, ACAD10, ACAD11, ACAD9, ACADM,
ACADSB, ACAP2, ACAT1, ACBD4, ACBD6, ACE, ACER2, ACER3, ACKR5, ACO1, ACOT1, ACOX1, ACOX3, ACP1, ACP2, ACSF3, ACSL3, ACTN1, ACTN4, ACTR2, ACTR3B, ACTR5, ACTR6, ACY1, ADA,
ADAM17, ADAM19, ADAMTS1, ADAMTS10, ADAMTS17, ADAMTSL1, ADAT1, ADCK5, ADCY6, ADGRG6, ADH5, ADHFE1, ADIPOR2, ADO, ADPGK, ADRB2, ADSL, AEBP2, AFF4, AFG3L2, AFMID, AGA, AGBL2, AGBL3, AGFG1,
AGFG2, AGL, AGO1, AGO3, AGPAT4, AHCYL1, AHI1, AHI1-DT, AHNAK2, AHR, AHSA2P, AIFM1, AIG1, AIMP2, AIRIM, AK1, AK2, AK5, AKAP17A, AKAP8, AKAP9, AKIRIN1, AKR1A1, AKR1B1, AKR7A3,
AKT1S1, ALAS1, ALCAM, ALDOC, ALG1, ALG10B, ALG11, ALG13, ALG2, ALKBH2, ALKBH3, ALKBH4, AMD1, AMER1, AMIGO1, AMOT, AMZ2P1, ANAPC1, ANAPC10, ANAPC11, ANAPC16, ANAPC2, ANGPTL2, ANKDD1A, ANKEF1,
ANKFY1, ANKMY2, ANKRD10, ANKRD11, ANKRD13C, ANKRD13C-DT, ANKRD26, ANKRD27, ANKRD44, ANKRD50, ANKRD6, ANKRD9, ANKS1A, ANKS1B, ANKS6, ANKZF1, ANO6, ANP32E, ANXA1, ANXA11, AOPEP, AP1AR, AP1B1, AP1G1, AP2B1,
AP2M1, AP3B2, AP3M1, AP3S1, AP4M1, AP5M1, AP5S1, AP5Z1, APC, APEH, APEX1, API5, APIP, APLP2, APMAP, APOBEC3B, APOL1, APOM, APOOL, APPBP2, APPL1, APTX, AQR, AR, ARB2A,
AREL1, ARF4, ARF5, ARFGAP1, ARFGEF2, ARFIP1, ARFIP2, ARG2, ARHGAP12, ARHGAP17, ARHGAP18, ARHGAP22, ARHGAP26, ARHGAP44, ARHGAP45, ARHGEF18, ARHGEF28, ARHGEF39, ARID5A, ARIH1, ARIH2OS, ARK2N, ARL14EP, ARL15, ARL17A,
ARL2, ARL2-SNX15, ARL2BP, ARL4A, ARL4C, ARL4D, ARL6IP1, ARL6IP6, ARL8A, ARMC1, ARMC10, ARMC5, ARMCX4, ARMCX6, ARMH4, ARPC1A, ARPP19, ARRB1, ARRDC2, ARSG, ARSJ, ARSK, ARX, ASAP2, ASB16,
ASB7, ASCC2, ASCC3, ASF1A, ASH2L, ASL, ASPM, ASXL2, ATAD1, ATAD2, ATAD2B, ATAD3B, ATAD5, ATE1, ATF1, ATF2, ATF4, ATF6, ATF6B, ATF7IP2, ATG10, ATG101, ATG12, ATG13, ATG14,
ATG16L2, ATG3, ATG4C, ATG4D, ATG7, ATG9A, ATIC, ATM, ATOX1, ATP10D, ATP13A1, ATP13A2, ATP1A1-AS1, ATP1B1, ATP2B4, ATP5F1B, ATP5F1C, ATP5F1D, ATP5F1E, ATP5MF, ATP5MF-PTCD1, ATP5MG, ATP5MK, ATP5PF, ATP5PO,
ATP6AP1, ATP6V0A1, ATP6V0A2, ATP6V1B2, ATP6V1C1, ATP6V1D, ATP6V1E1, ATP6V1F, ATP6V1G2, ATP6V1H, ATP7A, ATPAF1, ATPSCKMT, ATR, ATRX, ATXN1, ATXN1L, ATXN7L2, ATXN7L3B, AUH, AUP1, AURKAIP1, AVL9, AZI2, AZIN1,
B3GNT2, B3GNT8, B4GALT4, B9D1, BABAM1, BABAM2, BACC1, BACE1, BACE2, BACH2, BAG1, BAG3, BAIAP2, BAK1, BAMBI, BANP, BAZ1B, BBIP1, BBS1, BBS4, BCAM, BCAP29, BCAS3, BCAS4, BCAT2,
BCL2L11, BCL2L13, BCL2L2, BCL2L2-PABPN1, BCL6B, BCL7A, BCL7C, BCLAF1, BCOR, BDNF-AS, BECN1, BET1, BEX3, BEX4, BICD2, BIN3, BIRC2, BIRC3, BIRC6, BIVM, BLCAP, BLOC1S6, BLTP3A, BLTP3B, BMAL2,
BMPR2, BMS1P1, BMS1P4, BNIP2, BNIP3, BNIP3L, BOD1L1, BOLA3, BORCS7, BORCS7-ASMT, BPGM, BPNT2, BRAF, BRAP, BRCA1, BRCA2, BRD1, BRD3, BRD7, BRD8, BRF2, BRI3, BRK1, BRME1, BRMS1,
BROX, BSCL2, BSG, BTBD10, BTBD19, BTBD2, BTBD7, BTD, BTF3, BTG2, BUD23, BYSL, BZW2, C10orf95, C11ORF48, C11orf65, C11orf71, C11orf96, C12orf75, C14orf119, C14orf93, C15orf62, C16orf46, C16orf86, C17orf107,
C17orf58, C19orf48P, C19orf53, C1D, C1orf220, C1orf35, C1orf54, C1orf74, C1QL4, C1QTNF6, C22orf23, C2CD2, C2CD4B, C2CD5, C4orf36, C4orf46, C5orf22, C5orf34, C6orf52, C6orf89, C8orf44, C8orf44-SGK3, C8orf82, C9orf43, C9orf78,
C9orf85, CA12, CAAP1, CABIN1, CABLES1, CABLES2, CABYR, CACNA2D1, CACNB1, CACYBP, CAHM, CALCRL, CALHM5, CALM1, CALR3, CALU, CAMK1, CAMK1D, CAMK2D, CAMLG, CAND1, CAND2, CANT1, CAPN7, CAPZA1,
CAPZA2, CAPZB, CARD11, CARINH, CARNMT1, CARS2, CASC2, CASP9, CASTOR1, CASTOR3P, CATSPER2P1, CATSPERQ, CAVIN1, CBLB, CBLL1, CBR1, CBR4, CBX3P2, CBX4, CC2D1A, CC2D2A, CC2D2B, CCDC121, CCDC122, CCDC127,
CCDC13, CCDC138, CCDC157, CCDC159, CCDC174, CCDC180, CCDC24, CCDC25, CCDC28A, CCDC34, CCDC40, CCDC43, CCDC47, CCDC59, CCDC69, CCDC77, CCDC80, CCDC9, CCDC93, CCL2, CCNB1, CCND1, CCNE2, CCNG1, CCNI,
CCNO, CCNT2, CCNYL1, CCRL2, CCS, CCSER1, CCSER2, CCT2, CCT3, CCT4, CCT5, CCT6A, CCT6A3P, CCT6B, CCT8, CCZ1B, CD164, CD276, CD2BP2, CD320, CD40, CD46, CD63, CD68, CD69,
CD81, CDADC1, CDAN1, CDC123, CDC26, CDC27, CDC37L1, CDC40, CDC42SE2, CDC50A, CDC6, CDC73, CDCA5, CDHR5, CDIN1, CDIP1, CDK1, CDK2, CDK5RAP1, CDK5RAP2, CDK6, CDK7, CDKAL1, CDKL5, CDKN1C,
CDKN2AIP, CDKN2B, CDKN3, CDPF1, CDR2, CEACAM19, CEBPA, CEBPG, CEBPZ, CELF6, CENPC, CENPF, CENPH, CENPK, CENPL, CENPO, CENPP, CENPT, CENPU, CEP104, CEP120, CEP131, CEP162, CEP170, CEP192,
CEP250, CEP290, CEP295, CEP41, CEP44, CEP57L1, CEP63, CEP70, CEP76, CEP83, CERS1, CERS5, CES2, CETN3, CFAP141, CFAP20, CFAP20DC, CFAP210, CFAP251, CFAP298, CFAP36, CFAP410, CFAP61, CFAP70, CFAP97,
CFL1, CGGBP1, CGREF1, CGRRF1, CHAC2, CHAF1B, CHCHD1, CHCHD10, CHCHD5, CHCHD6, CHCHD7, CHD2, CHD4, CHD8, CHKA, CHLSN, CHM, CHMP1B, CHMP2B, CHMP5, CHMP6, CHRNA5, CHST8, CHTOP, CHUK,
CHURC1, CHURC1-FNTB, CIAO2B, CIAO3, CIAPIN1, CINP, CIP2A, CIPC, CIRSR, CISD2, CITED4, CLCF1, CLCN3, CLCN4, CLCN7, CLDN7, CLEC16A, CLHC1, CLIC4, CLIP2, CLIP4, CLMN, CLNS1A, CLTA, CLTB,
CLU, CMC1, CMPK2, CMTM8, CMTR1, CNBP, CNDP2, CNEP1R1, CNIH2, CNKSR3, CNN3, CNNM4, CNOT10, CNOT11, CNOT3, CNOT4, CNOT6L, CNOT7, CNP, CNTF, CNTROB, COA1, COA3, COA5, COA6,
COASY, COG3, COG4, COG6, COG8, COL6A4P1, COMMD1, COMMD2, COMMD3, COMMD3-BMI1, COMMD4, COP1, COPB2, COPE, COPG1, COPS2, COPS4, COPS5, COPS6, COPS9, COQ10A, COQ10B, COQ2, COQ5, COQ9,
COTL1, COX11, COX16, COX17, COX18, COX19, COX4I1, COX5A, COX7A2, COX7B, COX7C, COX8A, COXFA4, CPAP, CPLANE2, CPNE2, CPNE5, CPOX, CPSF2, CPSF7, CPT1C, CRBN, CREB1, CREB3, CREG1,
CRISPLD2, CRLS1, CRTAC1, CRTC2, CRY1, CSF2, CSKMT, CSNK1A1, CSNK1A1P1, CSNK1D, CSNK1G1, CSNK1G3, CSPP1, CSRNP1, CST3, CSTB, CSTF1, CSTF3, CSTPP1, CTCF, CTDSPL2, CTH, CTNNB1, CTNND1, CTNS,
CTR9, CTSC, CTSD, CTSF, CTSK, CUEDC1, CUL1, CUL7, CUTA, CUTC, CWC15, CWC22, CWF19L1, CWF19L2, CXCL3, CXCL8, CXCR4, CXorf38, CYB561A3, CYB5R2, CYB5R4, CYB5R5, CYBC1, CYBRD1, CYCS,
CYP26C1, CYP2S1, CYP51A1, CYREN, CYRIB, CYTH3, DACT1, DAD1, DAPK3, DARS2, DAW1, DBR1, DBT, DCAF1, DCAF10, DCAF15, DCAF16, DCAF6, DCAF8, DCBLD2, DCK, DCP1A, DCP2, DCTN6, DCTPP1,
DCUN1D5, DDA1, DDAH2, DDB1, DDHD2, DDI2, DDIT4, DDX11, DDX17, DDX18, DDX19A, DDX20, DDX21, DDX24, DDX27, DDX39A, DDX46, DDX47, DDX50, DDX52, DDX59, DDX6, DECR2, DEF8, DELE1,
DENND11, DENND3, DENND4A, DENND6A, DEPDC7, DERA, DERL2, DESI2, DGAT1, DGCR6, DGCR6L, DGKH, DGUOK, DHCR24, DHDDS, DHDH, DHFR, DHH, DHRS11, DHRS12, DHX29, DHX36, DHX37, DHX38, DHX57,
DHX8, DIAPH1, DIAPH3, DIDO1, DIMT1, DIP2C, DIPK2A, DIPK2B, DIS3, DIS3L2, DISC1, DIXDC1, DLD, DLGAP5, DLK2, DLL4, DLST, DMAP1, DNAI4, DNAI7, DNAJA2, DNAJA3, DNAJB1, DNAJB14, DNAJB2,
DNAJB6, DNAJB9, DNAJC1, DNAJC10, DNAJC14, DNAJC16, DNAJC19, DNAJC24, DNAJC25, DNAJC25-GNG10, DNAJC27, DNAJC27-AS1, DNAJC3, DNAJC30, DNAJC5, DNAJC7, DNAJC9, DNAJC9-AS1, DNASE2, DNLZ, DNM3OS, DNTTIP2, DOCK10, DOCK11, DOCK4,
DOK1, DOK4, DOLK, DPH2, DPH6, DPH7, DPM1, DPP3, DPY19L3, DPY19L4, DPYSL3, DRC4, DRG1, DRG2, DSN1, DTNB, DUS1L, DUS2, DUS4L, DUSP18, DUSP3, DUSP4, DUT, DYNC1H1, DYNC1LI1,
DYNC2I1, DYNC2I2, DYNLL1, DYNLL2, DYNLT2, DYNLT3, DYRK3, DZIP1L, DZIP3, E2F2, E2F4, E2F6, EAF1, EAF2, EAPP, EARS2, EBNA1BP2, EBPL, ECD, ECH1, ECHDC1, ECHDC3, EDC3, EDC4, EDEM1,
EDEM3, EDF1, EDRF1, EED, EEF1B2, EEF1G, EEFSEC, EFCAB13, EFEMP2, EFHC1, EFHD2, EFNA2, EFNB3, EFR3A, EFR3B, EGLN3, EGOT, EGR3, EHD1, EHHADH, EID2B, EIF1AX, EIF1B, EIF2A, EIF2AK2,
EIF2AK3, EIF2AK4, EIF2B1, EIF2B2, EIF2D, EIF2S3, EIF3A, EIF3D, EIF3E, EIF3H, EIF3I, EIF3J, EIF3L, EIF3M, EIF4A2, EIF4A3, EIF4E2, EIF4EBP2, EIF4H, EIF5, EIF5A2, ELAC1, ELAPOR2, ELFN2, ELK3,
ELL, ELL3, ELMOD3, ELOB, ELOF1, ELP2, ELP3, ELP5, ELP6, EMC1, EMC2, EMC3, EMC4, EMC7, EMCN, EME1, EMG1, EML4, EMP2, ENG, ENGASE, ENOSF1, ENSA, ENTPD6, ENTR1,
EOLA2, EPB41L2, EPB41L3, EPB41L4A, EPB41L5, EPC2, EPG5, EPHA2, EPHA4, EPHA7, EPHB2, EPM2AIP1, EPN1, EPOR, ERAP1, ERBB2, ERCC1, ERCC2, ERCC3, ERCC6, ERCC6L2, ERCC8, ERGIC1, ERGIC2, ERGIC3,
ERH, ERI3, ERLEC1, ERMAP, ERMARD, ERMP1, ERRFI1, ERV3-1, ERVK13-1, ESPN, ESRRA, ESYT2, ETAA1, ETF1, ETFA, ETFDH, ETFRF1, ETHE1, ETNK1, ETNK2, ETV3, ETV6, EVC, EVI5L, EXO5,
EXOC2, EXOC4, EXOC5, EXOC7, EXOC8, EXOSC2, EXOSC3, EXOSC7, EXOSC9, EZH1, EZR, F2RL1, F2RL2, FABP4, FADS2, FADS3, FAF1, FAHD2A, FAHD2B, FAM110A, FAM111A, FAM111B, FAM114A2, FAM117A, FAM120AOS,
FAM124B, FAM135A, FAM13A, FAM13B, FAM149B1, FAM156A, FAM161B, FAM168B, FAM171B, FAM174A, FAM219A, FAM220A, FAM221A, FAM224B, FAM229B, FAM234A, FAM24B, FAM24B-CUZD1, FAM27B, FAM32A, FAM3C, FAM50A, FAM53A, FAM86B1, FAM86B2,
FAM86C1P, FAM86EP, FAM86HP, FAM8A1, FAM91A1, FAN1, FANCD2, FANCG, FANCI, FANCM, FARP2, FASTK, FASTKD3, FASTKD4, FASTKD5, FAU, FAXDC2, FBL, FBN1, FBXL18, FBXL19, FBXL2, FBXL5, FBXL8, FBXO21,
FBXO24, FBXO28, FBXO30, FBXO31, FBXO33, FBXO38, FBXO4, FBXO42, FBXO43, FBXW2, FBXW7, FBXW8, FBXW9, FCF1, FCHO2, FCSK, FDXR, FEM1A, FEM1B, FEN1, FERMT2, FGF22, FGFR1, FGFR1OP2, FGFR4,
FGGY, FH, FHIT, FICD, FIGNL1, FIP1L1, FIZ1, FKBP15, FKBP1B, FKBP3, FKBP4, FKBP5, FKBP7, FKBPL, FKTN, FLAD1, FLCN, FLJ21408, FLJ30679, FLJ32224, FLJ33065, FLJ37035, FLJ40852, FLNC, FLVCR1-DT,
FMC1, FMR1, FN3KRP, FNBP1, FNBP4, FNDC3A, FNIP1, FNIP2, FOS, FOSB, FOSL1, FOXJ2, FOXJ3, FOXK1, FOXK2, FOXN3, FOXP1, FOXP4, FOXRED1, FOXRED2, FPGT, FPGT-TNNI3K, FRA10AC1, FRAT1, FRAT2,
FRG1, FRMD4B, FRMD8, FRS2, FRY, FRYL, FSAF1, FSCN1, FTH1, FTH1P3, FTO, FTSJ1, FUBP1, FUZ, FYCO1, FYRD1, FZD2, FZD3, G2E3, G3BP1, G3BP2, GAA, GABARAPL2, GABPB1-IT1, GABPB2,
GABRE, GADD45G, GADD45GIP1, GALNT11, GALNT12, GALNT2, GALNT4, GANAB, GARIN1A, GARS1, GART, GAS2L3, GAS6, GATB, GBA1, GBA2, GBE1, GBF1, GBX2, GCC1, GCC2, GCDH, GCH1, GCLM, GCNT2,
GDAP2, GDF1, GDF11, GDF6, GDI2, GDPD1, GEMIN2, GEMIN4, GEMIN5, GEN1, GET3, GET4, GFM2, GGA2, GGA3, GGCT, GGNBP2, GGPS1, GGT7, GID4, GIMAP2, GINM1, GINS1, GINS4, GJA1,
GLB1L, GLCCI1, GLE1, GLG1, GLIPR1, GLIPR1L2, GLIPR2, GLIS3, GLMP, GLOD4, GLS, GLTP, GLUD1, GLYCTK, GLYR1, GMFG, GMIP, GMPPB, GMPR, GMPR2, GMPS, GNA11, GNA13, GNAI2, GNAI3,
GNAT1, GNE, GNG10, GNL3, GNPAT, GNPDA2, GNPNAT1, GNPTAB, GNPTG, GOLGA1, GOLGA2P10, GOLGA4, GOLGA7, GOLGB1, GOLT1B, GON4L, GON7, GORAB, GOSR1, GOSR2, GP6, GPALPP1, GPAM, GPAT4, GPATCH2,
GPATCH3, GPATCH8, GPBP1, GPBP1L1, GPCPD1, GPKOW, GPN3, GPR137B, GPR3, GPR39, GPRASP3, GPRC5A, GPRC5B, GPRIN1, GPRIN3, GPS1, GPS2, GPSM2, GPX1, GPX3, GPX4, GPX8, GRAPL, GRB2, GRHPR,
GRIPAP1, GRK3, GRK4, GRM2, GRPEL1, GRWD1, GSAP, GSTCD, GSTK1, GSTO2, GSTT2B, GTF2A2, GTF2F2, GTF2H1, GTF2H2B, GTF3A, GTF3C2, GTF3C5, GTF3C6, GTPBP10, GTPBP4, GTPBP8, GTSE1, GUF1, GUSBP1,
GXYLT1, H1-1, H2AC11, H2AC13, H2AC14, H2AC15, H2AC20, H2AC25, H2AC7, H2AC8, H2AJ, H2AX, H2AZ2, H2BC10, H2BC11, H2BC12, H2BC13, H2BC14, H2BC15, H2BC18, H2BC26, H2BC6, H2BC8, H2BC9, H3-3A,
H3C11, H3C13, H3C4, H3C6, H3P6, H4C3, H6PD, HAAO, HACD1, HACD3, HACE1, HACL1, HADH, HADHA, HADHB, HAGHL, HAPLN3, HARBI1, HAS3, HAT1, HAUS5, HAUS6, HBP1, HBS1L, HCFC2,
HCG25, HCLS1, HDAC3, HDGFL3, HDIP1, HDLBP, HEATR1, HEATR5A, HEATR5B, HEBP2, HECA, HELB, HELQ, HELZ2, HERC1, HERC2P3, HERPUD2, HES6, HEXB, HEY2, HHEX, HIC1, HIF1AN, HIGD2A, HIGD2B,
HIP1R, HIPK3, HLA-L, HLX, HM13, HMCES, HMGB1, HMGCL, HMGCS1, HMGN1, HMGN4, HMGXB3, HMGXB4, HNRNPA1, HNRNPA1L2, HNRNPA1P10, HNRNPA2B1, HNRNPAB, HNRNPC, HNRNPD, HNRNPH1, HNRNPH3, HNRNPLL, HNRNPR, HNRNPU,
HOMER3, HOOK3, HOTTIP, HOXA10, HOXA10-HOXA9, HOXA5, HOXA9, HOXB3, HOXD1, HPS1, HPS3, HPS4, HPS6, HS3ST1, HSBP1L1, HSD11B2, HSD17B10, HSD17B11, HSDL2, HSF2, HSP90AB1, HSP90B1, HSPA12B, HSPA13, HSPA2,
HSPA4, HSPA5, HSPA6, HSPA9, HSPB9, HSPD1, HSPE1, HSPE1-MOB4, HTR7P1, HTRA1, HTRA2, HTRA3, HTT, HYAL2, HYKK, HYOU1, IARS1, IBA57, ICA1L, ICMT, IDH3B, IDI1, IDS, IER5, IER5L,
IFFO1, IFI16, IFI27, IFI27L2, IFI30, IFI44, IFI6, IFITM10, IFITM2, IFITM3, IFRD2, IFT22, IFT25, IFT38, IFT54, IFT56, IFT70B, IFT80, IFT88, IFTAP, IGFBP2, IGFBP6, IGFBP7, IK, IKBIP,
IKBKB, IKZF2, IKZF5, IL10RB, IL17RA, IL17RC, IL17RD, IL18BP, IL32, IL4I1, IL6, IL6ST, ILF2, ILF3, IMP3, IMPDH2, INE1, ING3, ING4, INKA2, INO80B, INO80B-WBP1, INO80D, INPP4A, INPP5A,
INPP5B, INPP5D, INPP5K, INTS1, INTS12, INTS13, INTS14, INTS5, INTS6, INTS6L, INTS8, IP6K2, IPO11, IPO13, IPO4, IPO7, IPPK, IQCB1, IQCC, IQGAP1, IQSEC2, IRAG1-AS1, IRAK1BP1, IRAK3, IRF1,
IRF2, IRF7, IRS2, ISCA1, ISG15, ISL1, IST1, ITGA10, ITGAV, ITGB3, ITPR1, ITPRIPL1, ITSN2, IWS1, IZUMO4, JMJD4, JMJD6, JPT1, JPX, JRK, JRKL, JUN, JUNB, JUP, KANSL2,
KANSL3, KARS1, KASH5, KAT2A, KAT5, KAT7, KAT8, KATNIP, KBTBD6, KCMF1, KCNG1, KCNG3, KCNN3, KCNQ1, KCNQ1OT1, KCTD10, KCTD11, KCTD14, KCTD15, KCTD17, KCTD21, KCTD5, KCTD7, KCTD9, KDM1A,
KDM2A, KDM2B, KDM4A, KDM4B, KDM4C, KDM4D, KDM5A, KDM5B, KDM5C, KDSR, KHDC4, KHDRBS3, KHNYN, KHSRP, KIAA0319L, KIAA0753, KIAA0825, KIAA1191, KIF11, KIF16B, KIF18A, KIF20A, KIF24, KIF26B, KIF27,
KIF3A, KIF4A, KIF7, KIF9, KIFAP3, KIT, KITLG, KLC1, KLF10, KLF15, KLF4, KLF5, KLHDC2, KLHDC3, KLHDC4, KLHL12, KLHL17, KLHL18, KLHL2, KLHL27, KLHL28, KLHL4, KLHL6, KLHL7, KLHL9,
KNL1, KNTC1, KPNA1, KPNA3, KPNA6, KPNB1, KPTN, KRABD4, KRABD5, KRCC1, KRR1, KRT10-AS1, KTN1-AS1, KYAT1, KYAT3, L3MBTL2, LACC1, LAMC1, LAMP3, LAMTOR1, LAMTOR5, LAP3, LARP1B, LARP4, LARP7,
LARS1, LARS2, LAS1L, LASP1, LATS2, LBH, LDB1, LDHB, LEKR1, LEMD2, LEMD3, LENG1, LENG8, LEO1, LEPROTL1, LETM2, LETMD1, LGALS1, LGALS3, LGALSL, LHFPL2, LHX3, LIAS, LIF, LIG4,
LIME1, LIMK2, LIMS1, LIN7C, LINC00240, LINC00313, LINC00467, LINC00526, LINC01465, LINC01547, LINC02915, LIPT1, LMAN2L, LMLN, LMTK2, LNX2, LOC100009676, LOC100128164, LOC100128288, LOC100128822, LOC100129917, LOC100130522, LOC100130581, LOC100130705, LOC100131067,
LOC100131347, LOC100131496, LOC100131564, LOC100131691, LOC100132077, LOC100132111, LOC100133091, LOC100134713, LOC100216001, LOC100271722, LOC100271836, LOC100286844, LOC100287015, LOC100287765, LOC100288069, LOC100288842, LOC100288846, LOC100288974, LOC100289019, LOC100289361, LOC100289495, LOC100289511, LOC100293516, LOC100302640, LOC100499177,
LOC100499466, LOC100499484, LOC100499489, LOC100505478, LOC100505549, LOC100505681, LOC100505687, LOC100505715, LOC100505783, LOC100505826, LOC100505894, LOC100506083, LOC100506233, LOC100506368, LOC100506428, LOC100506660, LOC100506668, LOC100506810, LOC100506844, LOC100506866, LOC100506874, LOC100506963, LOC100506994, LOC100507156, LOC100507217,
LOC100507240, LOC100507246, LOC100507266, LOC100507299, LOC100507392, LOC100507466, LOC100507495, LOC100616668, LOC100630918, LOC143666, LOC147727, LOC147804, LOC152217, LOC155060, LOC158376, LOC253039, LOC254128, LOC283481, LOC283624, LOC284023, LOC284385, LOC284408, LOC284751, LOC285074, LOC339803,
LOC340037, LOC340544, LOC344967, LOC387647, LOC388796, LOC389705, LOC399815, LOC400657, LOC401052, LOC401397, LOC401588, LOC401980, LOC407835, LOC439990, LOC440028, LOC440288, LOC440356, LOC440600, LOC440944, LOC441009, LOC441242, LOC550643, LOC642852, LOC643339, LOC643542,
LOC643988, LOC644656, LOC644714, LOC645166, LOC645212, LOC645513, LOC646626, LOC646851, LOC646999, LOC647323, LOC647979, LOC652276, LOC653501, LOC728024, LOC728066, LOC728392, LOC728407, LOC728558, LOC728613, LOC729013, LOC729178, LOC729506, LOC730091, LOC730101, LOC730102,
LOC730227, LOC92249, LONP2, LOXL2, LPIN1, LPP, LRATD2, LRCH1, LRCH4, LRIF1, LRIG2, LRP5, LRPAP1, LRPPRC, LRRC28, LRRC3, LRRC40, LRRC42, LRRC45, LRRC47, LRRC4C, LRRC56, LRRC58, LRRC70, LRRC75A,
LRRC75B, LRRC8A, LRRC8B, LRRC8E, LRRFIP2, LRRIQ3, LRSAM1, LRWD1, LSG1, LSM11, LSM3, LSM5, LSMEM1, LTAP1, LTB4R, LTBP1, LTBR, LTO1, LUC7L, LUC7L3, LURAP1L, LUZP1, LY6E, LYAR, LYN,
LYRM2, LYSET, M6PR, MACROD1, MAD2L1, MAD2L1BP, MAD2L2, MAEA, MAGEH1, MAGT1, MAK16, MALL, MAML2, MAMLD1, MAN1A1, MAN2B1, MAN2B2, MAN2C1, MANBAL, MANF, MANSC1, MAOA, MAP1LC3B, MAP1S, MAP2,
MAP2K4, MAP2K5, MAP3K5, MAP3K7, MAP3K8, MAP4, MAP4K4, MAP7D1, MAPK11, MAPK7, MAPKAP1, MAPKBP1, MARCHF2, MARCHF3, MARCHF6, MARCHF7, MARCKS, MARCKSL1, MARF1, MARK3, MARS1, MAST3, MAT2A, MATCAP2, MATN3,
MAZ, MBIP, MBNL1, MBNL1-AS1, MBNL2, MBTPS1, MBTPS2, MCAT, MCCC1, MCCC2, MCEE, MCM2, MCPH1, MCRIP1, MCRIP2, MCRS1, MCTS2, MCUB, MDH2, MDM4, MEAF6, MECR, MED1, MED10, MED11,
MED12, MED14, MED18, MED20, MED21, MED22, MED23, MED25, MED28, MED29, MED31, MED4, MED8, MED9, MEF2B, MEG3, MEGF8, MEIG1, MEMO1, MERTK, MESD, METAP1D, METAP2, METRN, METTL15,
METTL18, METTL21A, METTL23, METTL25, METTL2B, METTL4, METTL5, METTL6, METTL9, MEX3C, MFAP1, MFAP3, MFHAS1, MFN1, MFN2, MFSD1, MFSD2A, MGAT2, MGC16275, MGC72080, MGME1, MGP, MIB2, MICALL2, MICU1,
MICU3, MIEF1, MIER1, MIER3, MIMS1, MINDY2, MINDY3, MIOS, MIPOL1, MIR1205, MIR1292, MIR1469, MIR152, MIR1539, MIR155HG, MIR17HG, MIR193A, MIR2110, MIR216A, MIR22HG, MIR23A, MIR3064, MIR30A, MIR3138, MIR3175,
MIR3184, MIR3189, MIR3190, MIR3191, MIR3197, MIR320A, MIR320E, MIR3615, MIR3652, MIR3655, MIR3661, MIR3667HG, MIR3687, MIR3928, MIR423, MIR4257, MIR4449, MIR4453HG, MIR4497, MIR4519, MIR4523, MIR4530, MIR4651, MIR4658, MIR4663,
MIR4674, MIR4690, MIR4707, MIR4720, MIR4747, MIR4785, MIR484, MIR503HG, MIR564, MIR573, MIR574, MIR611, MIR632, MIR671, MIR933, MIRLET7A1, MIRLET7BHG, MIRLET7I, MIS18A, MIS18BP1, MISO1, MITD1, MITF, MKNK1, MKNK2,
MLH1, MLX, MMAA, MMAB, MMACHC, MMADHC, MMD, MMP11, MMP17, MMP28, MMRN1, MNAT1, MNS1, MOAP1, MOB1A, MOB3A, MOB3C, MOCS2, MOGS, MON1B, MORC3, MPHOSPH10, MPP1, MPP3, MPP4
